# Peeling skin-leukonychia-acral punctate keratoses-cheilitis-knuckle pads syndrome ORPHA:444138

Organism: Homo sapiens
Source: Enrichr library Orphanet Augmented 2021
Set type: genes associated with a disease
Resource: http://www.orphadata.org/

Genes (101):
ABCC3, AHNAK, AHR, ANXA1, ANXA11, ANXA2, ANXA4, APOL1, APOL6, ARHGAP18, ATL3, ATP8B1, B4GALT1, CALCOCO2, CAPN2, CARD6, CASP4, CAST, CAV2, CD44, CD55, CD59, CFH, CHMP3, CLIP1,
CLIP4, DDX60, DDX60L, DTX3L, EFCAB14, ELK3, EMP1, EPAS1, ERAP1, FAM114A1, FAM120A, FCHO2, FNDC3B, FOSL2, FYCO1, GBP2, GBP3, HFE, IFIH1, IL13RA1, IL1R1, IL6ST, IQGAP1, ITPRID2, ITPRIPL2,
KLF4, KLF5, LAMB3, LEPROT, LGALS3, LPP, LRP10, LRRFIP1, MBD2, MBNL2, MICAL2, MVP, MYOF, NBR1, NEK7, NFE2L2, OPTN, PARP9, PCYT1A, PDCD6IP, PDE8A, PDLIM5, PLD1, PLP2, PRSS23,
RBMS2, RIN2, S100A10, S100A11, S100A6, SAMD9, SGMS2, SH3GLB1, SLFN5, SLK, SP100, SPPL2A, SQOR, TGFBI, TGFBR2, TGM2, TLR3, TMBIM1, TMCO4, TMEM87B, TMOD3, TRIM38, UEVLD, VAMP3, ZBTB38,
ZNFX1
